Organism: Homo sapiens
Source: Harmonizome dataset CCLE Cell Line Gene Expression Profiles
Set type: cell line
Association: gene-cell line associations by differential expression of gene across cell lines
Measurement: gene expression by microarray

High expression (663):
TCTN1, ATXN3L, LOC284933, LOC283887, CCDC12, OR51M1, NRAP, DIPK2B, OTULIN, LOC100507506, RNF175, TSLIG1, LDHC, LOC100506922, TMEM235, TBL1Y, IGHV1-2, PMCHL1, SPINK2, TNFRSF10A-DT, TRAV40, NPBWR2, MMP21, PRDM10, MRPL39,
NDUFAF1, HNRNPCL1, RGS13, CFHR5, GARIN5B, KLRC4, TRMT11, ZBTB14, METTL21A, UPP2, TIPIN, LENEP, WNT9B, SHCBP1L, RTN4IP1, SMAP1, TRAV16, IL10, CCDC28B, ZNF81, ACY3, LOC100128176, PPP1R3A, DENND4A, MDN1,
TXLNGY, KYAT1, POU2F1, NUTM1, IGLV2-14, USHBP1, BTNL9, LY9, KLHL6, PACSIN1, LOC100289092, WDR76, IMP4, GMNC, ZNF335, ITIH1, OR5P3, ZNF674, RELB, PABIR1, H1-7, IGHV1-46, LOC286190, QTMAN, ANTKMT,
TAAR3P, KCNH1, ARRDC1-AS1, SEPHS1, CHIA, CUX2, C20orf144, IMP3, NLRP11, ZNF598, PAX1, LOC100505811, OR3A3, LOC727944, RAD17, MGAT3, UBE2DNL, LINC00347, DUT, TMEM174, P2RY12, SNX22, RWDD2B, TCEANC2, WDFY4,
NAA38, AA06, SPMIP3, MYH7, CAMK4, TRAV39, TEX13B, OR10J1, VNN2, UTS2R, NSUN5P1, GMEB1, FANCA, UBE2E1, PIF1, KGD4, H2BC13, GHRHR, TDRD6, PKHD1L1, HINT1, IL19, TMSB4Y, FAM47B, CIMIP1,
PRDM2, WDR33, ADRA2B, OR6A2, SEMA4A, STAP1, VRK1, TOMM5, PHKG1, CLEC2D, ITGB3BP, N4BP3, ZNF385B, WDR4, CNBD2, HTR3B, SPIB, SNORA68, GPR82, NOVA2, CCDC167, TTLL9, ADRA1A, LOC284798, TBC1D1,
AGRP, IRGC, ZFAND4, SSMEM1, LOC150051, NECAP2, SMIM20, SCTR, LOC51145, BPNT1, GPATCH4, CCDC138, MRNIP, CRYBB3, CCDC185, CCDC54, E2F5, SLC22A8, GPANK1, ZNF267, LOC100131496, MYL2, OMA1, RNF126P1, DEFB123,
CCDC141, UNC13C, SLC5A5, PXT1, BSND, HLA-DRB6, NLGN3, KCND3, LINC00523, RFC3, RND1, S1PR2, PTTG2, PNLIPRP1, NLRP4, RFX5, MBD3L1, GABRR2, MYH11, LOC285692, ATP4A, HLA-DOB, SHLD1, ASMT, LOC100505835,
RNGTT, ZSCAN10, BIRC3, H2BC14, RBMXL2, H1-6, GLYAT, MAJIN, MYH6, HSPA14, FXYD4, GPHA2, BTLA, LOC340074, IGHD, RABGAP1L, CHRNA6, NEIL1, GJD2, LOC285847, NUP88, DCST1, SLIRP-OT1, FOLR2, ZBTB20-AS1,
TAGAP, DDX4, GEMIN2, TBX20, MPV17L2, ANP32CP, CD1C, EAF2, KCNH4, CCL16, LMO4, MDH1, LOC100507616, TTTY11, FHL5, SWAP70, GTPBP8, SCAND2P, CRYAA, FGF22, LHX5, MAD2L1, R3HCC1L, MYL3, CD22,
TRAV23DV6, FAM170B, SCN2B, APOL3, RAX, CISD1, C1D, TBX10, LRRC18, SIGLEC1, IGKV1D-8, BCL6, C20orf173, NIN, VAMP1, MROH2B, RASGRP3, AKR1A1, PGLYRP3, DUSP22, TRIM50, FCRL1, WDR97, THAP2, BTBD1,
MIXL1, PDZRN4, IGHM, HIPK4, PPIL3, GRB2, FCN1, SNX32, H4C4, LILRA1, GRAP, ZNF138, PRDM12, CNR1, TFB1M, PCDHB1, RDH8, LYPD4, REC114, H3C11, H3C8, LMNTD1, LOC400794, OR10A4, NBEAL2,
FLJ30679, ALX4, TEDC2, CBY2, LOC100505564, LOC100506476, LCN1, ZNF273, TAF9, IL40, AQP2, PDCD2L, H4C1, PRSS58, SLC25A19, MYRF-AS1, DBIL5P2, CHRNB3, TFAM, MRPS33, PPP1R2C, LINC00487, GPR18, GSG1L, FCAR,
PYY, HVCN1, LOC388882, PDE4A, MND1, ESR2, FGF23, CYB5R5, CRYGN, MRPL34, SYNDIG1L, IQSEC3, DRAM2, NUDT5, PPP4R1L, SPEM2, EVX1, GUCY2D, ASB13, ELL3, FBXO24, NEUROD4, MSR1, S100Z, CD1A,
SLX4, TNFSF8, IFI30, TENT5D, ECE2, OR1I1, STIM2, MCM5, MIX23, TEKTL1, ALLC, GIPR, H3C2, CD86, UBE2E2, LAMTOR4, SLC25A27, RELL2, MRM1, PPP2R3B, STAB2, HTR4, TSHB, GPX5, DNASE1L2,
SACS-AS1, E2F1, CLEC7A, RMI2, IGKV4-1, GCGR, TIFA, GPR15, DNAJB8-AS1, BCL2L11, SYNE3, C20orf181, IGLON5, MPIG6B, FCRLA, LINC00112, DAP3, TAS2R7, LINC00308, SPTBN4, MAP4K1, LILRP2, SNUPN, PRR29, ANKRD30BL,
FAM209B, CA7, C1QTNF9, FAM135B, CHRND, SPMAP1, FCRL3, REG3A, DAZAP1, LOC100506258, IDI2, H4C3, MMAA, OPA3, SMARCB1, JAKMIP1, UMOD, ADAM30, MAGEB4, MRPS31, IKZF5, KRT3, ZCCHC10, DEFB119, C10orf95,
CDK14, PTTG3P, MCEE, CKS2, LOC100505622, ZFAT, HDIP1, RLN3, LOC100652999, PNPLA5, C21orf91-OT1, COX7C, TEDDM1, ABI1, RASGEF1B, KDM8, LRRK1, PHF24, RITA1, AGER, NSUN6, MAP2K1, GTF2E2, LOC100128653, EXD3,
DNAJC8, AVP, CDK1, TERT, MYCBPAP, H1-5, H4C6, CDPF1, GJA10, MAP2K6, PROX2, RSPH14, HLA-DQA1, NKPD1, GPR37L1, NDUFAF8, MPEG1, TAS2R50, PPCDC, JAML, TMEM72-AS1, TCL6, GSTP1, TMEM143, KRTAP4-5,
TUT1, TRAV34, CXXC1, C16orf82, CPNE5, CD80, LRRC71, MFAP1, GMDS, SPATA32, PLAC4, CYP3A4, CD79A, KLRG1, CBLN3, DAPP1, PDX1, GJD3, POM121L2, ADAMTS20, GRK6, LINC00526, BMP8A, IFNAR2, ZWILCH,
TCF3, MASP2, TSSK1B, ZNHIT3, RFC4, BOD1L2, NLRP7, FAM53B, CALR3, GUSBP11, PRDM8, INSR, USP13, AGTR2, NFKB2, RALBP1, LSM6, RGS1, CCR9, GRM6, MED31, ANKRD19P, XRCC2, DAOA-AS1, SIT1,
ZSCAN2, ZNF683, LZTS1, MAP3K10, CNR2, LSM7, RBX1, U2AF1L4, SNHG5, CYP39A1, LOC100133461, ZNF318, DNASE2B, ABHD12B, OR1A2, GGA2, CENPH, CENPK, WEE1, PIRT, MGAT5, CDC25A, ATP5ME, CD180, DRC10,
IGLV7-43, TSGA10IP, MZT2A, CAMLG, CAPN11, MIS18A, NPM3, LOC440117, SUSD3, AIRE, ORAI2, FMO1, LINC00330, SLAMF6, DNMT1, IL21R, IGLV6-57, MRPL16, ICOSLG, LINC00163, CIB4, NXNL1, CACNG1, ATPAF2, LINC00687,
COPS2, IDH3A, GPR12, METAP2, POLR3K, CCDC61, SOX14, IL37, IL23A, PDZD7, CD74, TFEC, ATF5, MARCHF8, IRAK1BP1, CHRDL2, LHFPL1, CRTC1, PRMT9, H4C2, FRMD8P1, CENPC, UTP15, MRPL4, SH2B2,
TANK, ARMC12, SS18L2, LINC00309, APOL5, MRAP, FCRL5, ALDH5A1, OPTC, REG1CP, AQP10, ANP32A, NDUFA2, MILR1, GPR173, SIM1, MYOC, LRCH1, PDE1B, MCCC1, MRGPRX4, ACOT12, CYLC1, CXCR5, TBC1D25,
AIPL1, GSX2, SCN10A, RPL39L, SLITRK5, PUS10, TREM2, NOX3, ZNF107, SAMD10, ZNF232, FLAD1, POLR3G, HAGHL, GLP1R, C17orf78, LOC100506446, ACACB, OR7A17, RHO, ATP8A1, CPS1-IT1, MTPAP, CCL13, PRKAR2B,
SEBOX, ANKRD7, PTPN22, KTI12, NRIP2, DLEC1, ELP2, IKBKE, PPP2R3C, GCSAM, JAZF1, COL18A1-AS1, TMEM131L

Low expression (248):
CRTC3, EXT2, KIF1B, AP3M2, TST, SLC26A2, DMXL2, CREBL2, STX8, HSP90B1, FUNDC1, RALB, GNS, RTL6, HSPA1B, LOC100507507, CYFIP1, DDHD2, CHPT1, NEIL2, RNPEP, PLPP5, ZSWIM6, ASB17, ENTPD7,
SCARB2, WDFY1, TTC8, TFG, DLG5, RAPGEF2, CAPN1, HEATR6, ANXA4, CNPY2, NOL4L, PKD2, SLC35B2, SUOX, ABHD12, GLCE, CMTR2, DPY19L4, DCBLD1, PLEKHS1, HAGH, DDB2, RPN1, TCEAL4, ZFYVE21,
PCBD1, ARMCX5-GPRASP2, B3GLCT, RPN2, CERK, ITSN1, ITGAV, NEDD4L, HS1BP3, REPIN1, USP54, ANO10, ACOT9, PRNP, STK3, ARMCX5, INSYN2A, CAMSAP2, KCTD21, TMEM43, YIPF6, OCRL, PTPN12, TMEM131, CD63,
SLC35A4, SCML1, ZBTB4, SOCS6, KIFBP, RIC8B, VPS26A, TET2, TRIM45, BAG3, AKIP1, IFTAP, ZBED8, UGDH, BMAL2, PSAP, PIH1D2, RHOC, AACS, CENPB, MMP27, UBL3, AAK1, PRMT2, HADHB,
ZBTB21, SLC25A24, RNF11, HYAL2, USP40, CPNE2, GORASP1, ATP6AP1, IGF2R, AIG1, PCYOX1, SANBR, PHYHIP, PTPDC1, ACTN1, LACTB2, CTSA, FER, ATP6AP2, JUN, PTGR2, LUZP1, MTCH1, PRKAG2, MKKS,
ANXA2, ZNF395, SDCBP, PTTG1IP, TARS1, ITPRID2, NCK2, CTSB, CCDC92, CTNNA1, NPHP3, NMT2, MAP3K20, RTKN, LAPTM4A, CEP70, PIGG, SERINC1, TM9SF1, NRIP1, HDLBP, LINC01023, COL11A1, ATP1B1, HEBP1,
TXNRD2, ZNF74, KDELR1, STK25, TSPAN31, MSRB2, SLC30A1, RUFY2, NCKAP1, ZNF664, DUSP5, WDR31, ASAP2, TMEM51, DNAJC1, CLOCK, MPST, BMPR1A, FAHD1, AFDN-DT, GALNS, LOC642852, SELENOW, DUSP3, MINPP1,
LRPAP1, ACSS2, ZHX1, SH3RF1, FNIP2, MOK, SYNJ2, RGS10, TCEAL1, KIDINS220, ARHGAP5, FRS2, DYNC1LI2, DRC9, FMNL2, ZNF239, HSPA1L, GPHN, DSTYK, TLCD3A, HOMER1, RRBP1, ALDH3A2, GAA, BIVM,
MMRN1, LPGAT1, JADE3, TMEM185B, NFU1, FNBP1L, ZNF496, MAN2A2, SUSD1, CTSD, FAM234B, RHPN2, SLK, THNSL1, KCNH7, LRP11, CRY1, CEBPD, ATRN, PDIA6, LRP5, PGAP1, PSEN1, PYDC1, ADGRA3,
B4GALT2, TMEM164, NF1, P3H4, ZMYND11, ROCK2, MAGT1, TM9SF3, UXS1, CERS6, SFXN3, DDAH2, RHOBTB3, ZMIZ1, PON2, PEX11A, ALKBH3, DNAJC5, GJB5, BMAL1, NCEH1, SPPL3, HIPK2

Set: MC116
